# dorsal root ganglion

Organism: Danio rerio
Source: ZFIN single-gene phenotypes, by affected structure or process
Aspect: zebrafish anatomy

Trunk ganglion which is located adjacent to the spine on a dorsal root and contains the cell bodies of afferent sensory nerves.

Genes whose perturbation gives this phenotype (35):
- hdac1 (histone deacetylase 1): (mislocalised) hdac1<b382/b382> ZDB-PUB-130610-66
- sorbs3 (sorbin and SH3 domain containing 3): (decreased amount) w61Tg + MO1-sorbs3 ZDB-PUB-150904-24
- tnfa (tumor necrosis factor a (TNF superfamily, member 2)): (peripheral nervous system axon ensheathment decreased occurrence) w9Tg + MO4-tnfa ZDB-PUB-170518-9
- sox10 (SRY-box transcription factor 10): (increased amount) sox10<baz1/baz1> ZDB-PUB-061031-12; (absent) WT + MO2-sox10 ZDB-PUB-020108-1; (decreased amount) sox10<tw2/tw2> ZDB-PUB-000201-29; 8 more
- reck (reversion-inducing-cysteine-rich protein with kazal motifs): (decreased amount) reck<w12/w12> (AB) ZDB-PUB-120203-2; (Wnt signaling pathway decreased process quality) ia4Tg; vu234Tg + MO1-reck ZDB-PUB-150609-10
- scn8aa (sodium channel, voltage gated, type VIII, alpha subunit a): (neuron mislocalised ventrally) sb4Tg + MO1-scn8aa ZDB-PUB-100806-23; (neuron mislocalised ventrally) rw0130aTg + MO1-scn8aa ZDB-PUB-100806-23; (neuron mislocalised ventrally) scn8aa<tW1752X/tW1752X> ZDB-PUB-100806-23; 4 more
- unm_b896: (mislocalised) unm_b896<b896/b896> ZDB-PUB-061227-7
- pax3a (paired box 3a): (sensory neuron mislocalised dorsally) sb3Tg + MO3-pax3a ZDB-PUB-080422-3
- notch1a (notch receptor 1a): (neuron mislocalised) notch1a<b420/b420> (AB) ZDB-PUB-010813-2; (neuron increased amount) notch1a<b420/b420> (AB) ZDB-PUB-010813-2
- lef1 (lymphoid enhancer binding factor 1): (decreased amount) WT + MO1-lef1 ZDB-PUB-051019-12; (mislocalised) WT + MO1-lef1 ZDB-PUB-051019-12; (decreased amount) WT + MO2-lef1 ZDB-PUB-051019-12; 1 more
- ptpn11a (protein tyrosine phosphatase non-receptor type 11a): (neuron displaced) WT + MO4-ptpn11a ZDB-PUB-100525-19; (neuron decreased amount) WT + MO4-ptpn11a ZDB-PUB-100525-19; (neuron decreased amount) WT + MO3-ptpn11a ZDB-PUB-100525-19; 1 more
- isl1a (ISL LIM homeobox 1a): (decreased amount) sb4Tg + MO3-isl1a ZDB-PUB-140826-11; (neuron projection morphology) sb4Tg + MO3-isl1a ZDB-PUB-140826-11
- sox9b (SRY-box transcription factor 9b): (irregular spatial pattern) WT + MO4-sox9b ZDB-PUB-061031-12; (decreased amount) WT + MO4-sox9b ZDB-PUB-061031-12
- mecp2 (methyl CpG binding protein 2): (absent) mecp2<fh232/fh232>; pd1028Tg ZDB-PUB-171011-7
- mmp17b (matrix metallopeptidase 17b): (position) AB/TU + MO1-mmp17b ZDB-PUB-131112-3
- tnfrsf1b (tumor necrosis factor receptor superfamily, member 1B): (peripheral nervous system axon ensheathment decreased occurrence) w9Tg + MO2-tnfrsf1b ZDB-PUB-170518-9
- erbb2 (erb-b2 receptor tyrosine kinase 2): (neuron absent) erbb2<st61/st61> ZDB-PUB-080707-10
- zgc:112052 (zgc:112052): (neuron decreased amount) w61Tg + MO1-zgc:112052 ZDB-PUB-210112-5
- erbb3b (erb-b2 receptor tyrosine kinase 3b): (neuron absent) erbb3b<st48/st48> ZDB-PUB-080707-10; (absent) erbb3b<wpr2e2/wpr2e2> ZDB-PUB-080602-12; (decreased amount) AB + MO2-erbb3b ZDB-PUB-231128-3
- paf1 (PAF1 homolog, Paf1/RNA polymerase II complex component): (decreased distribution) zc7Tg + MO1-paf1 ZDB-PUB-191201-2
- meox1 (mesenchyme homeobox 1): (increased amount) meox1<tm26/tm26> ZDB-PUB-070212-14
- adgra2 (adhesion G protein-coupled receptor A2): (decreased amount) adgra2<w192/w192>; w61Tg ZDB-PUB-150904-24; (absent) adgra2<w192/+>; adgra2<s985/+>; w61Tg ZDB-PUB-161217-9; (decreased amount) w61Tg + MO1-adgra2 ZDB-PUB-161217-9; 8 more
- tfap2e (transcription factor AP-2 epsilon): (neuron decreased amount) sb2Tg + MO3-tfap2e ZDB-PUB-250109-32; (neuron decreased amount) sb2Tg + MO2-tfap2e ZDB-PUB-250109-32
- gal (galanin and GMAP prepropeptide): (decreased amount) WT + MO1-gal ZDB-PUB-120424-30
- nrarpa (NOTCH regulated ankyrin repeat protein a): (mislocalised) WT + MO1-nrarpa ZDB-PUB-051019-12; (decreased amount) WT + MO1-nrarpa ZDB-PUB-051019-12
- prdm1a (PR domain containing 1a, with ZNF domain): (hypoplastic) prdm1a<m805/m805> ZDB-PUB-990824-13; (lacks parts or has fewer parts of type neuron) prdm1a<m805/m805> ZDB-PUB-990824-13
- nrg1 (neuregulin 1): (neuron decreased amount) WT + MO2-nrg1 ZDB-PUB-080707-10; (neuron mislocalised) WT + MO2-nrg1 ZDB-PUB-080707-10
- tfap2a (transcription factor AP-2 alpha): (neuron decreased amount) tfap2a<m610/m610> ZDB-PUB-111019-4; (neuron decreased amount) tfap2a<ts213/ts213> ZDB-PUB-090518-13
- neurog1 (neurogenin 1): (morphology) w61Tg + MO2-neurog1 ZDB-PUB-081121-26; (morphology) neurog1<hi1059Tg/hi1059Tg>; w61Tg ZDB-PUB-081121-26
- foxd3 (forkhead box D3): (neuron decreased amount) foxd3<m188/m188> ZDB-PUB-111019-4; (decreased amount) foxd3<m188> (AB) ZDB-PUB-061020-11; (decreased amount) w61Tg + MO1-foxd3 ZDB-PUB-081121-26; 2 more
- dhrs12la (dehydrogenase/reductase 12-like a): (decreased amount) sb1Tg + MO1-dhrs12la ZDB-PUB-191110-8
- nrg2a (neuregulin 2a): (neuron decreased amount) WT + MO1-nrg2a ZDB-PUB-080707-10; (neuron mislocalised) WT + MO1-nrg2a ZDB-PUB-080707-10
- smn1 (survival of motor neuron 1, telomeric): (axon morphology) smn1<fh229/fh229>; w61Tg ZDB-PUB-140903-6; (neuron decreased amount) smn1<fh229/fh229>; w61Tg ZDB-PUB-140903-6; (has fewer parts of type neuron) smn1<fh229/fh229>; w61Tg ZDB-PUB-140903-6; 1 more
- arl6ip1 (ARL6 interacting reticulophagy regulator 1): (neuron decreased amount) AB + MO1-arl6ip1 + MO4-tp53 ZDB-PUB-120326-14; (neuron decreased amount) AB + MO1-arl6ip1 ZDB-PUB-120326-14
- unm_b1039: (mislocalised) unm_b1039<b1039/b1039> ZDB-PUB-061227-7

Identifier: ZFA:0000200
Synonyms: dorsal root ganglia; DRG
Parent terms: is a anatomical entity; is a trunk ganglion
